Organism: Gallus gallus
Source: miEAA, miRBase Seed family mature

microRNAs (1):
- gga-miR-21-3p

microRNA set: AACAACA
